Organism: Caenorhabditis elegans
Source: Alliance of Genome Resources disease annotations
Evidence codes: IEA electronic annotation

Associated genes (1):
- mod-5 (Transporter): marker via orthology, IEA based on SLC6A4 (Hsa)

Further genes annotated to more specific terms (11):
- skn-1 (BZIP domain-containing protein;Protein skinhead-1)
- sod-5 (Superoxide dismutase)
- zmp-5 (Peptidase metallopeptidase domain-containing protein)
- smf-2 (NRAMP-like transporter smf-2)
- ctl-3 (Catalase)
- smf-3 (NRAMP-like transporter smf-3)
- sod-1 (Superoxide dismutase)
- ctl-2 (Peroxisomal catalase 1)
- smf-1 (NRAMP-like transporter smf-1)
- sknr-1 (BZIP domain-containing protein)
- ctl-1 (Catalase-2)

Disease: leishmaniasis
A parasitic protozoa infectious disease that involves infection caused by protozoan parasite of the genus Leishmania, which is transmitted by the bite of sand fly (subfamily Phlebotominae).
Identifier: DOID:9065
Synonyms: leishmaniases
Parent terms: is a parasitic protozoa infectious disease; is a Euglenozoa Infections; is a Parasitic Skin Diseases
Child terms with annotated genes: cutaneous leishmaniasis (9); visceral leishmaniasis (5)
